Gene class: Growth factor binding
Species: Homo sapiens
Database: Human Protein Atlas

Genes (20):
LTBP1 IGFBP2 NRROS LRRC32 FGFBP3 IGFBP5 LTBP2 LTBP3 IGFBP4 RHBDF1 IGFBP3 FGFBP1 IGFBP7 FGFBP2 IGFBP1 CCN1 RHBDF2 LTBP4 HTRA1 IGFBP6
